Organism: Caenorhabditis elegans
Source: Alliance of Genome Resources disease annotations
Evidence codes: IEA electronic annotation

Associated genes (2):
- abts-2 (Bicarbonate transporter-like transmembrane domain-containing protein): implicated via orthology, IEA based on SLC4A11 (Hsa), Slc4a11 (Mmu)
- abts-3 (Bicarbonate transporter-like transmembrane domain-containing protein): implicated via orthology, IEA based on SLC4A11 (Hsa), Slc4a11 (Mmu)

Disease: congenital hereditary endothelial dystrophy of cornea
A corneal endothelial dystrophy that has material basis in homozygous or compound heterozygous mutation in the SLC4A11 gene, which encodes a sodium borate cotransporter, on chromosome 20p13 and is characterized by thickening and opacification of the cornea, altered morphology of the endothelium, and secretion of an abnormal collagenous layer at the Descemet membrane.
Identifier: DOID:0060649
Synonyms: CHED; CHED2; congenital hereditary endothelial dystrophy of the cornea; corneal dystrophy, congenital hereditary endothelial; corneal endothelial dystrophy 2; corneal endothelial dystrophy 2, autosomal recessive
Parent terms: is a autosomal recessive disease; is a corneal endothelial dystrophy; is a physical disorder
